Organism: Homo sapiens
Source: Enrichr library Rare Diseases AutoRIF ARCHS4 Predictions
Set type: genes associated with a disease
Resource: https://amp.pharm.mssm.edu/geneshot/

Genes (200):
PLS1, ISX, CREB3L3, G6PC2, MISP, PPP1R9A, SYNGR4, PRDX4, SLC13A2, CLCA1, CDCP1, LGALS4, MRPL42, MYO1B, PDX1, PFKFB2, ENPEP, TSPYL1, SLC2A13, GUCA2A, B3GNT3, MST1R, ADCYAP1, CPO, FAM3C,
TMEM54, HADH, GDA, SCGN, KDELR2, MYO1D, NHERF4, MOGAT2, TMEM37, ZG16, AMN, MTMR11, RAN, LRRC66, SEC22B, ANKRD42, SAR1B, SMIM22, CHP2, MEP1B, MXRA7, C11orf86, GBA3, TMEM253, SI,
WNT4, CASR, XPNPEP2, RRM1, CLDN7, PRAP1, CBLC, FXYD2, CRY1, DEFA5, ANO5, MYO5B, GUCY2C, PSMB5, CDHR2, GNG12, IAPP, PPP1R14D, INAVA, KRT20, FKBP9, NECTIN3, DHRS11, RIN2, USH1C,
PRELID3B, HSD11B2, PCSK1, DEFA6, MYO1A, RPL12P20, CAPN13, SDCBP2, FABP6, AOC1, SLC10A2, SHROOM3, NOSTRIN, ERO1B, TTC23, GAD2, FABP2, ABCC8, SLC5A12, CSNK1A1, AKR1A1, SSR4, PALS2, PGRMC2, CXXC4,
CTNNA1, SLC30A8, DSG2, MIA2, TWF1, CMBL, CDHR5, CGN, EPB41L4B, DSTN, LSM12, HNF4G, ACE, ENTPD8, WASL, GCNT4, ZNHIT6, MUC13, ACE2, MYRFL, KCNK16, GPA33, UCN3, HAX1, CTNND1,
TOM1L1, SMPDL3A, CDX1, LMAN1, PAPSS2, CDX2, TSPAN12, TMEM14C, TJP1, B3GALT5, SLC15A1, NFE2L3P1, PPY2P, FUT3, SEPTIN10, COQ6, TMIGD1, RRAGD, CLRN3, STT3A, MEP1A, DPEP1, APOBEC1, ATP8B1, HHLA2,
DMBT1, GCK, SLC6A19, FAM3B, CES2, CDH17, ALDOB, TEAD1, UGT1A10, PHGR1, SHISAL2B, PRR15L, TTC8, ANKRD40, TMED6, MAFA, PLCXD3, PTPRN, SLC5A1, SYT14, OAT, LIN7C, PCBD1, TSPAN8, TM4SF20,
HEPH, CRYZ, SLC37A4, MINDY4, RAB3B, BTNL3, GUCA2B, MED20, SLC18A2, SLC7A9, CHST14, CPE, GNA11, SCG5, ACAT1, BMP5, RBP2, SRPRB, GCNT1, EPCAM, INS-IGF2, ITLN2, KCNJ13, MUC17, SLC25A34

Gene list: Multiple vertebral anomalies unusual facies
